Organism: Homo sapiens
Source: Harmonizome dataset HMDB Metabolites of Enzymes
Set type: metabolite
Association: protein-metabolite associations by manual literature curation
Measurement: association by literature curation

Genes (34):
APOA1, APOA4, APOA5, APOB, APOC3, APOE, CD36, CEL, CES1, CETP, CPT1A, CPT1B, CPT2, DGAT1, DGAT2, LIPA, LIPC, LIPE, LIPF, LIPG, LPL, MGLL, MOGAT1, MOGAT2, MOGAT3,
MTTP, P4HB, PLB1, PNLIP, PNLIPRP1, PNLIPRP2, PNPLA3, PNPLA4, SLC27A1

Gene set: TG(18:4(6Z,9Z,12Z,15Z)/22:6(4Z,7Z,10Z,13Z,16Z,19Z)/20:5(5Z,8Z,11Z,14Z,17Z))
Link: http://www.hmdb.ca/metabolites/HMDB55527
